Organism: Homo sapiens
Source: ChEA3, ARCHS4 co-expression library
Content: the 300 genes whose expression follows the factor's most closely across public RNA-seq samples

Co-expressed genes (300):
MPV17L, CA5A, FAM221A, TSLIG3C, ZNF713, MILR1, SLC35E3, ZNF8, ZNF891, ZNF506, ZBTB8B, TCF23, ZNF793, POLR2J3, CATSPERG, ZNF774, HCAR1, ZNF431, GTF2IRD2, AP4S1, ZNF556, ACOT11, TMEM192, ZNF445, NPFFR1,
AGO3, ZBTB8A, MDM4, TRIM73, LRRC57, OPA3, KIR3DX1, OR7D2, RHBG, ZNF674, ZNF26, FAM227A, ZNF382, CYSLTR1, SPRYD4, PKD1L2, CCDC122, PCBD2, C5AR2, TMEM212, ZNF785, OLA1P3, PCDHA4, ZNF554, BCAS4,
MORN3, TLCD2, DMAC2L, WTIP, RDH13, P2RX5-TAX1BP3, NFE2L1, SPIRE2, MCF2L2, MTO1, NUGGC, WDPCP, FOXL2NB, ATP1A4, TOP3B, ZNF665, SFXN2, CCDC125, ZNF850, RPS6KA5, TSPAN10, ADAMTSL3, HTN1, CFAP69, ZNF716,
CFAP92, GABPB2, TMEM266, MSH5, HINFP, PPP5D1P, LHFPL5, SPATA6L, ZNF70, MRPS17P1, NMNAT1, CYB5R5, HELB, RILPL1, GK5, PTGR2, METTL21A, TRIM72, CLN5, C2CD3, MOGAT3, PDCD6IPP2, FUT1, ORC4, GEMIN6,
IZUMO2, SCAND2P, NUCB1, XKR9, NACC1, ZNF99, XPNPEP3, ASB3, TIGD1, GNB1, SLC25A16, ATXN7L3, TCEANC2, SZRD1, RPAP2, KIF6, CTCFL, ZNF587, ZNF383, TMEM105, SH2D3A, COX18, ZNF829, PCDHGA6, HYKK,
ZDHHC24, CCNB3P1, GALR1, ASPA, MAPKAPK5, FLII, DAPK2, F2RL3, ISY1-RAB43, ZNF320, GTF2IP7, FAM228B, ZNF814, FSIP2, ZNF101, NOL9, APH1A, CDC42BPB, ACBD7, MTFMT, PROSER3, METTL2B, WDR1, GANAB, LINC02210,
PSPN, PRR19, INO80C, DLEU1, KCTD19, PAAF1, USP5, FRK, U2AF2, ZNF37BP, HDLBP, PLA2G4C, ADGRD2, PCSK7, ZNF670-ZNF695, TMEM116, PKM, PGBD4, POU5F2, FUT2, RAD23B, PCDHGA8, CA5B, RAB1B, AP2M1,
HYPK, CHMP4B, WDR73, SPINK9, ZNF567, DMC1, SLC25A45, CNKSR3, ZYG11A, ZNF385C, TAF8, AMD1P4, ZBTB25, TRNAU1AP, PDZD7, ZNF562, ZNF273, YKT6, HERC2P8, CFAP74, RPP14, LRCH3, MAP3K15, ZFP14, PCDHB1,
LYRM7, RAB35, NIBAN3, HERC2P5, OLA1P2, TRAF7, NELFB, CABP4, ZNF419, MIPOL1, AKR1B15, POLN, RPS6P20, NIBAN2, PEX26, PTPA, ATP9B, SDF4, PLEKHD1, DAND5, MPLKIP, SLFN12L, LRRC36, IDO2, TERB1,
LRRC59, SLC26A8, MTND4P30, TSSC2, ATP6V0A2, TMEM213, WFDC1, FBXL20, SLC52A1, CENPB, RAB5C, ZNF791, SUZ12P1, TYW5, STAG3L2, FAM153CP, LAMP1, ABCA9, ZNF557, ANKS4B, ASTN2, PTGES3L, SEC61A1, KCNV1, ABHD18,
SFT2D2, CNR2, ARF3, CEACAM22P, EIF4G1, ZNF675, DRC8, KIAA1328, RGPD5, FAAP24, RAD51D, TFE3, SCLY, ZNF500, LRRD1, INTU, TBC1D8B, ZNF321P, GRINA, HDGF, CTNNA1, CSPG4P12, ZNF37A, EYS, CLN3,
ARSG, NEK5, CYP27C1, LYPD5, OPRD1, PDE4C, CRYBB2P1, CAPNS1, SLC14A2, CHAF1B, FAM168B, DHODH, UQCRHL, FRMPD1, LY6G5B, ZNF519, KCNJ14, STPG1, EFCAB12, EXOSC6, P4HB, APP, DDX50P1, ASB18, PABIR3

Transcription factor: ZNF789 (zinc finger protein 789)
